SPONTANEOUS CORONARY ARTERY DISSECTION
Homo sapiens, Enrichr library GWAS Catalog 2025

Set type: genes mapped to variants associated with a trait
Resource: https://www.ebi.ac.uk/gwas

Genes (11):
- ECM1 (extracellular matrix protein 1)
- FBN1 (fibrillin 1)
- NOX3 (NADPH oxidase 3)
- RPRD2 (regulation of nuclear pre-mRNA domain containing 2)
- NUS1 (NUS1 dehydrodolichyl diphosphate synthase subunit)
- CIART (circadian associated repressor of transcription)
- LRP1 (LDL receptor related protein 1)
- PHACTR1 (phosphatase and actin regulator 1)
- ICA1L (islet cell autoantigen 1 like)
- NBEAL1 (neurobeachin like 1)
- ALK (ALK receptor tyrosine kinase)
